# Heroin dependence

Organism: Homo sapiens
Source: Enrichr library Jensen DISEASES
Set type: genes associated with a disease
Resource: http://diseases.jensenlab.org/

Genes (21):
- ALDH2 (aldehyde dehydrogenase 2 family member)
- ANKK1 (ankyrin repeat and kinase domain containing 1)
- AUTS2 (activator of transcription and developmental regulator AUTS2)
- BRSK2 (BR serine/threonine kinase 2)
- CCDC42 (coiled-coil domain containing 42)
- COMT (catechol-O-methyltransferase)
- DRD1 (dopamine receptor D1)
- DRD2 (dopamine receptor D2)
- DRD4 (dopamine receptor D4)
- FYB1 (FYN binding protein 1)
- GABRA6 (gamma-aminobutyric acid type A receptor subunit alpha6)
- GABRB2 (gamma-aminobutyric acid type A receptor subunit beta2)
- HCRTR2 (hypocretin receptor 2)
- HTR3B (5-hydroxytryptamine receptor 3B)
- MAOA (monoamine oxidase A)
- OPRD1 (opioid receptor delta 1)
- RP11-206M11
- SLC35A3 (solute carrier family 35 member A3)
- SLC35G1 (solute carrier family 35 member G1)
- SLC6A3 (solute carrier family 6 member 3)
- TTC12 (tetratricopeptide repeat domain 12)
